# chromosomal instability

Organism: Mus musculus
Source: Mouse Genome Informatics, Mammalian Phenotype annotations of single-gene genotypes

abnormalities of DNA metabolism, DNA repair, cell-cycle governance, or control of apoptosis that increase the probability that whole chromosomes or pieces of chromosomes are gained or lost during cell division, resulting in an imbalance in the number of chromosomes per cell (aneuploidy) and an enhanced rate of loss of heterozygosity

Genes whose perturbation gives this phenotype (61):
- Abraxas2 (BRISC complex subunit): Abraxas2<tm1.2Bwng>/Abraxas2<tm1.2Bwng> PMID:28860160
- Aicda (activation-induced cytidine deaminase): Aicda<tm2Mnz>/Aicda<tm2Mnz> PMID:18455451; Aicda<tm1Hon>/Aicda<tm2Mnz> PMID:18455451
- Asz1 (ankyrin repeat, SAM and basic leucine zipper domain containing 1): Asz1<tm1Zuk>/Asz1<tm1Zuk> PMID:19730684
- Atad5 (ATPase family, AAA domain containing 5): Atad5<Gt(RRF055)Byg>/Atad5<+> PMID:21901109
- Atm (ataxia telangiectasia mutated): Atm<tm1Fwa>/Atm<tm1Fwa> PMID:22869596
- Aurka (aurora kinase A): Aurka<Gt(XQ0149)Wtsi>/Aurka<+> PMID:18801727
- Brca1 (breast cancer 1, early onset): Brca1<tm2.1Cxd>/Brca1<tm2.1Cxd> PMID:33857404
- Brca2 (breast cancer 2, early onset): Brca2<tm1Hst>/Brca2<tm2Hst> PMID:12619154
- Brip1 (BRCA1 interacting protein C-terminal helicase 1): Brip1<Gt(RRI409)Byg>/Brip1<Gt(RRI409)Byg> PMID:26637282
- Bub1 (BUB1, mitotic checkpoint serine/threonine kinase): Bub1<tm3.1Jvd>/Bub1<tm3.1Jvd> PMID:23209306
- Cda (cytidine deaminase): Cda<tm1d(EUCOMM)Wtsi>/Cda<tm1d(EUCOMM)Wtsi> PMID:36496104
- Cdk12 (cyclin dependent kinase 12): Cdk12<tm1.2Mjfn>/Cdk12<tm1.2Mjfn> PMID:26658019
- Cep135 (centrosomal protein 135): Cep135<em2Mama>/Cep135<em2Mama> PMID:34237032
- Col1a1 (collagen, type I, alpha 1): Col1a1<tm11(tetO-Nup88)Jvd>/Col1a1<+> PMID:26731471; Col1a1<tm13(tetO-Nup88)Jvd>/Col1a1<+> PMID:26731471
- Cpap (centrosome assembly and centriole elongation protein): Cpap<tm1a(EUCOMM)Wtsi>/Cpap<tm1a(EUCOMM)Wtsi> PMID:23166506
- Ctc1 (CTS telomere maintenance complex component 1): Ctc1<tm1.1Schg>/Ctc1<tm1.1Schg> PMID:22531781
- Dclre1c (DNA cross-link repair 1C): Dclre1c<tm1Fwa>/Dclre1c<tm1Fwa> PMID:12504013
- Dna2 (DNA replication helicase/nuclease 2): Dna2<tm1.1Lzhg>/Dna2<+> PMID:23604072
- Eef1a2 (eukaryotic translation elongation factor 1 alpha 2): Eef1a2<wst>/Eef1a2<wst> PMID:7078649
- Ercc6l (excision repair cross-complementing rodent repair deficiency complementation group 6 like): Ercc6l<tm1.2Ajlc>/Y PMID:30232008; Ercc6l<tm1.2Ajlc>/Ercc6l<+> PMID:30232008
- Exo1 (exonuclease 1): Exo1<tm1Wed>/Exo1<tm1Wed> PMID:12629043
- Fen1 (flap structure specific endonuclease 1): Fen1<tm2.1Bhsh>/Fen1<tm2.1Bhsh> PMID:24608430; Fen1<tm3.1Bhsh>/Fen1<tm3.1Bhsh> PMID:17589521; Fen1<tm3.1Bhsh>/Fen1<+> PMID:17589521
- Foxn1 (forkhead box N1): Foxn1<nu>/Foxn1<nu> PMID:1729694
- H2ax (H2A.X variant histone): H2ax<tm1Fwa>/H2ax<tm1Fwa> PMID:12914700; H2ax<tm1Fwa>/H2ax<+> PMID:12914700
- Klf14 (Kruppel-like transcription factor 14): Klf14<em1Cgw>/Klf14<em1Cgw> PMID:26439168
- Krt18 (keratin 18): Krt18<tm1Tmm>/Krt18<tm1Tmm> PMID:27689336; Krt18<tm1Tmm>/Krt18<+> PMID:27689336
- Lig1 (ligase I, DNA, ATP-dependent): Lig1<tm1Dwm>/Lig1<tm1Dwm> PMID:11896201; Lig1<tm3Dwm>/Lig1<tm3Dwm> PMID:12124343
- Lig4 (ligase IV, DNA, ATP-dependent): Lig4<tm1Fwa>/Lig4<tm1Fwa> PMID:18854157; Lig4<tm2.1Fwa>/Lig4<tm2.1Fwa> PMID:20133615
- Map9 (microtubule-associated protein 9): Map9<tm1.2Bcgen>/Map9<tm1.2Bcgen> PMID:31662330; Map9<tm1.2Bcgen>/Map9<+> PMID:31662330
- Mbd1 (methyl-CpG binding domain protein 1): Mbd1<tm1Fhg>/Mbd1<tm1Fhg> PMID:12748381
- Mcm2 (minichromosome maintenance complex component 2): Mcm2<Gt(AB0178)Wtsi>/Mcm2<+> PMID:20838603
- Mcm3 (minichromosome maintenance complex component 3): Mcm3<Gt(RRR002)Byg>/Mcm3<+> PMID:20838603
- Mcm4 (minichromosome maintenance complex component 4): Mcm4<chaos3>/Mcm4<chaos3> PMID:20838603; Mcm4<Gt(RRE056)Byg>/Mcm4<+> PMID:20838603
- Mcm6 (minichromosome maintenance complex component 6): Mcm6<Gt(YHD248)Byg>/Mcm6<+> PMID:20838603
- Mcm7 (minichromosome maintenance complex component 7): Mcm7<Gt(YTA285)Byg>/Mcm7<+> PMID:20838603
- Mcph1 (microcephaly, primary autosomal recessive 1): Mcph1<tm1a(EUCOMM)Wtsi>/Mcph1<tm1a(EUCOMM)Wtsi> PMID:24652767
- Mir155 (microRNA 155): Mir155<tm1Rsky>/Mir155<tm1Rsky> PMID:18455451
- Mre11a (MRE11A homolog A, double strand break repair nuclease): Mre11a<tm1Jpt>/Mre11a<tm1Jpt> PMID:14690604; Mre11a<tm1.1Rchd>/Mre11a<tm1.1Rchd> PMID:21826105
- Nabp2 (nucleic acid binding protein 2): Nabp2<tm1.2Nfel>/Nabp2<tm1.2Nfel> PMID:22940690; Nabp2<tm1Schg>/Nabp2<tm1Schg> PMID:23459151; Nabp2<tm1.1Schg>/Nabp2<tm1.1Schg> PMID:23459151
- Nbn (nibrin): Nbn<tm1Zqw>/Nbn<+> PMID:14612522
- Nek7 (NIMA (never in mitosis gene a)-related expressed kinase 7): Nek7<tm1Mot>/Nek7<tm1Mot> PMID:20473324
- Oga (O-GlcNAcase): Oga<Gt(YTC085)Byg>/Oga<Gt(YTC085)Byg> PMID:22314054
- Pinx1 (PIN2/TERF1 interacting, telomerase inhibitor 1): Pinx1<tm1.1Kplu>/Pinx1<+> PMID:21436583
- Pms2 (PMS1 homolog2, mismatch repair system component): Pms2<tm1Lisk>/Pms2<tm1Lisk> PMID:17785530
- Polb (polymerase (DNA directed), beta): Polb<tm1.1Jbsw>/Polb<tm1.1Jbsw> PMID:22493258
- Pole4 (polymerase (DNA-directed), epsilon 4 (p12 subunit)): Pole4<tm1(KOMP)Vlcg>/Pole4<tm1(KOMP)Vlcg> PMID:29754823
- Rad18 (RAD18 E3 ubiquitin protein ligase): Rad18<tm1a(EUCOMM)Wtsi>/Rad18<tm1a(EUCOMM)Wtsi> PMID:24652767
- Rnf168 (ring finger protein 168): Rnf168<Gt(156B6)Cmhd>/Rnf168<Gt(156B6)Cmhd> PMID:21552324; Rnf168<Gt(405F11)Cmhd>/Rnf168<Gt(405F11)Cmhd> PMID:21552324
- Sgo1 (shugoshin 1): Sgo1<Gt(neo-btk)1Dai>/Sgo1<+> PMID:22262168
- Slx4 (SLX4 structure-specific endonuclease subunit): Slx4<tm1a(EUCOMM)Wtsi>/Slx4<tm1a(EUCOMM)Wtsi> PMID:21240276
- Sprtn (SprT-like N-terminal domain): Sprtn<tm1Yjm>/Sprtn<tm1Yjm> PMID:25501849; Sprtn<tm1Yjm>/Sprtn<tm1.2Yjm> PMID:25501849
- Tdrd3 (tudor domain containing 3): Tdrd3<Gt(RRK474)Byg>/Tdrd3<Gt(RRK474)Byg> PMID:24507716
- Terc (telomerase RNA component): Terc<tm1Rdp>/Terc<tm1Rdp> PMID:17785530
- Tert (telomerase reverse transcriptase): Tert<tm1Leah>/Tert<tm1Leah> PMID:11102810
- Trp53 (transformation related protein 53): Trp53<tm7.1Xu>/Trp53<tm7.1Xu> PMID:19881536; Trp53<tm7.1Xu>/Trp53<+> PMID:19881536
- Trp53bp1 (transformation related protein 53 binding protein 1): Trp53bp1<tm1Jc>/Trp53bp1<tm1Jc> PMID:12640136; Trp53bp1<Gt(OST94324)Lex>/Trp53bp1<Gt(OST94324)Lex> PMID:12578828
- Trp63 (transformation related protein 63): Trp63<tm1.1Elrf>/Trp63<tm1.1Elrf> PMID:19570515
- Usp24 (ubiquitin specific peptidase 24): Usp24<Gt(XB614)Byg>/Usp24<Gt(XB614)Byg> PMID:33355202
- Usp44 (ubiquitin specific peptidase 44): Usp44<tm1.2Pjgl>/Usp44<tm1.2Pjgl> PMID:23187126
- Vcpip1 (valosin containing protein (p97)/p47 complex interacting protein 1): Vcpip1<em1Zlou>/Vcpip1<em1Zlou> PMID:32649882
- Xrcc2 (X-ray repair complementing 2): Xrcc2<tm1Jtk>/Xrcc2<tm1Jtk> PMID:11118202

Further genes annotated to more specific terms (47):
Abraxas1, Chfr, Slx1b, Lrguk, Polq, Usp28, Blm, Mcm9, Sirt6, Xrcc5, Mcm8, Smc1a, Neil2, Rag1, Ccp110, Hus1, Fancc, Rev3l, Mus81, Lats2, Uimc1, Hnrnpr, Bub1b, Fancg, Met,
Parp2, Parp1, Rpa1, Npm1, Nhej1, Atr, Recql, Hmgb1, Fus, Cops5, Anxa7, Recql4, Tyr, Rnf8, Myc, Xrcc4, Mad2l1, Pold3, Usp1, Fanca, Fanci, Mdc1

Identifier: MP:0008866
Parent terms: is a abnormal chromosome stability
Child terms with annotated genes: chromosome breakage (61)
